Organism: Arabidopsis thaliana
Source: Gene Ontology annotations
Aspect: molecular function
Evidence codes: EXP inferred from experiment; IDA direct assay; IEA electronic annotation; IMP mutant phenotype

Genes annotated directly (3):
- AT2G17970 (2-oxoglutarate (2OG) and Fe(II)-dependent oxygenase superfamily protein): enables, EXP PMID:28923956; IEA
- AT4G02940 (oxidoreductase, 2OG-Fe(II) oxygenase family protein): enables, IMP PMID:29180595; IEA
- AT4G36090 (oxidoreductase, 2OG-Fe(II) oxygenase family protein): enables, IDA PMID:36148771

GO term: mRNA N6-methyladenosine dioxygenase activity
Catalysis of the oxidative demethylation of N6-methyladenosine RNA, with concomitant decarboxylation of 2-oxoglutarate and releases oxidized methyl group on N6-methyladenosine as formaldehyde.
Identifier: GO:1990931
Synonyms: mRNA N(6)-methyladenine demethylase; mRNA N(6)-methyladenosine dioxygenase activity
Parent terms: is a oxidative RNA demethylase activity
